Gene list: CACNA1F
Species: Homo sapiens
Database: Harmonizome dataset Pathway Commons Protein-Protein Interactions
Description: calcium channel, voltage-dependent, L type, alpha 1F subunit. This gene encodes a multipass transmembrane protein that functions as an alpha-1 subunit of the voltage-dependent calcium channel, which mediates the influx of calcium ions into the cell. The encoded protein forms a complex of alpha-1, alpha-2/delta, beta, and gamma subunits in a 1:1:1:1 ratio. Mutations in this gene can cause X-linked eye disorders, including congenital stationary night blindness type 2A, cone-rod dystropy, and Aland Island eye disease. Alternatively spliced transcript variants encoding multiple isoforms have been observed. [provided by RefSeq, Aug 2013] (NCBI Entrez Gene Database, 778)
Link: http://www.ncbi.nlm.nih.gov/gene/778
Set type: interacting protein
Association: protein-protein associations from low-throughput or high-throughput protein-protein interaction data
Measurement: association by data aggregation

Genes (4):
FYN CABP4 APP CHRNA7
